# ATOH1 (atonal bHLH transcription factor 1)

Organism: Homo sapiens
Source: ChEA3 tissue library, breast
Content: genes co-expressed with the factor in samples of this tissue

Co-expressed genes (300):
UNC93B6, RFPL3, GGTLC5P, ZP3, CDK20, SOST, MED15P6, AC007136.1, CCDC149, HNRNPA1P40, RP11-544H14.1, AC090505.5, PRAMEF26, LLNLF-136C3.1, RP4-593A12.1, MRPS33P3, NEK4P2, GAMTP2, RP11-478B9.3, RP11-615I2.3, NUTM1, FEM1AP4, KRT18P4, TAAR5, KCNK16,
MTND2P20, PRDX3P3, DKKL1, TMEM97P2, CA15P1, IGHV2OR16-5, IGHV3OR16-16, AC069154.4, EXOSC3P2, FAM220BP, OR6C4, CEACAMP5, KRTAP9-3, MIPEPP1, OR52A1, AKR1D1P1, RP11-575G13.3, OLIG3, ABC9-43961700F1.1, AC009014.3, AKR1B1P6, OR5B3, RP11-434C1.5, INKA2, RP11-158L12.2,
RP11-48O20.5, RP11-88L20.1, TMEM273, CCL17, RP11-118D22.3, MED15P7, CTD-2343P13.1, MTCYBP10, RP11-385M4.3, AC073091.2, RP11-359P18.5, GGTLC4P, AC073150.6, MYCLP2, HNRNPA1P69, RP11-278L15.4, AC004987.10, TECTB, GPHA2, RP11-224O19.5, KRTAP10-10, KRTAP9-2, FLYWCH1P1, RP11-21G20.4, RP4-614C10.1,
RP11-98L5.5, AC007908.1, RABL2B, AF121897.4, FEM1AP2, ELOCP32, MAGEB5, RP11-758H6.1, ANKRD63, RP11-638O6.1, RP11-278L15.3, GSTA5, CTC-327F10.1, GGT3P, RP11-98P2.1, MTHFD2P4, LINC02694, RPS12P15, RP5-1059H15.1, OTOG, ARL5AP2, RP11-427E4.1, REXO1L3P, CCNB1IP1P1, ANKS6,
QRSL1P2, RP4-810F7.1, RBFOX3, OR52B2, RFPL3S, AL133247.3, IGKV2OR2-1, C9orf85, ELOCP30, HOXB1, OR51R1P, CTD-2315A10.2, AL360294.1, P2RX6, RP11-366M4.18, DNAJB3P, SPATA31C2, CCDC187, TBC1D22A, RP4-663N10.3, PRPH, RP4-753D5.3, MTND4P21, AKR1B10P1, PLEKHD1,
CDIPTOSP, MTND4P25, HYAL6P, RP11-295B17.6, JADE2, TP53TG3GP, RP11-365D9.1, STRCP1, DCAF13P3, RPL7P25, OR5AK3P, RCC2P7, RP11-740D6.3, RP11-265D19.7, FEM1AP1, GLI1, VAX2, ZNF16, GGT8P, OR1P1, AC005077.5, ESCO1, RP11-138A23.1, ACCS, NUP210P1,
RP11-12A20.4, RAB9BP1, CTD-2008P7.7, BPIFA4P, PRAMEF11, RAET1M, RP11-228G3.1, MROH3P, MTND6P10, CTD-2336O2.2, GOLGA2P1, TEX56P, MTND5P23, CCNT2P1, CFL1P7, TRBV6-4, RP11-813B8.2, OR4R3P, PHB1P2, GPR61, PIP5K1P2, CICP13, CCDC140, C19orf84, RP11-986E7.2,
HMGB4, RP11-428F18.2, STRC, RP3-474G15.1, CFC1B, ZNF526, OR8B12, RP11-249C24.12, RNF113B, KRTAP9-8, RNF138P2, GUCY2GP, KRTAP12-3, SIGLEC11, RP11-191L9.5, RCC2P5, OR51I1, CES4A, YRDCP2, RP11-144A16.5, OR10AF1P, ARGFXP1, GRAMD4P1, NME1P1, ZNF214,
PHKBP1, LILRP1, RP4-609E1.2, CDC20P1, SPATA22, RPL5P16, IL31RA, SATL1, HCN4, RP6-186E3.1, PHB1P14, RP11-272M24.2, RP11-505K9.3, RP11-344L13.1, BNIP3P2, RP3-455E7.1, RP11-507J18.1, CCL24, C1orf94, IGHVIII-67-4, RILP, RP11-841C19.4, OR10J6P, NPC1L1, ZNF705G,
RP3-486D24.1, EIF2AP4, GPN2, AF003529.2, GPR3, OR7E4P, GTF3AP6, SPDYE19P, AC074117.13, RP11-96K14.1, OR10J5, OR51E1, MTHFD1P1, AC009541.1, GS1-259H13.13, ZNF790, C2CD4D, AC213203.1, OR10N1P, TUBB8P5, GAS2L2, BCLAF1P1, UBE3AP2, GGTLC3, GOLGA8S,
CSTP2, FAR2, STKLD1, DDX39BP2, FSD1, ZNF346, IGHV1OR15-2, HAUS8, ANKRD33, AL928654.7, KRT18P24, VN1R96P, ACER1, RP11-468N14.10, TPTE2, RP11-534I8.1, PTGER1, KRT18P3, KLF18, PRAMEF17, OR5AL1, PPIAP7, KLF14, RP11-12A20.13, RPS11P6,
ZNF587P1, OR52S1P, KRT18P45, OR52E2, SEBOX, SNX18P23, CEND1, BCL2L13, CCT6P2, RPEP5, RP11-1036F1.1, OR4K16P, RP11-265D19.6, OR5AR1, SH3GL2, RP11-834C11.12, FAM25C, CRHR2, IGHV3-47, GMCL1P2, RPL23AP54, MAGEL2, APOO, KIR3DS1, POU5F1P7
